Disease: cone dystrophy
Species: Rattus norvegicus
Database: Alliance of Genome Resources disease annotations
Description: A retinal disease that is characterized by the loss of cone cells, the photoreceptors responsible for both central and color vision.
Identifier: DOID:0050795
Synonyms: retinal cone dystrophy
Parent terms: is a retinal disease
Child terms with annotated genes: cone dystrophy with supernormal rod responses (1); retinal cone dystrophy 4 (1); achromatopsia 6 (1)
Evidence codes: IEA electronic annotation

Associated genes (1):
- Yap1 (Yes1 associated transcriptional regulator): implicated via orthology, IEA based on Yap1 (Mmu)

Further genes annotated to more specific terms (3):
- Pde6h (phosphodiesterase 6H)
- Cacna2d4 (calcium voltage-gated channel auxiliary subunit alpha2delta 4)
- Kcnv2 (potassium voltage-gated channel modifier subfamily V member 2)
